GO term: cobalt ion binding
Species: Drosophila melanogaster
Database: Gene Ontology annotations
Description: Binding to a cobalt ion (Co2+).
Identifier: GO:0050897
Synonyms: Co ion binding; cobalt binding
Parent terms: is a transition metal ion binding
Aspect: molecular function
Evidence codes: IEA electronic annotation

Genes annotated directly (1):
- CG6106 (uncharacterized protein): enables, IEA
